Organism: Canis lupus familiaris
Source: miRDB v6.0
Method: targets predicted by MirTarget, scored from 50 to 100; a score above 80 is most likely real

Predicted targets, score 80 to 90 (66):
- MED6 (mediator complex subunit 6)
- DNPH1 (2'-deoxynucleoside 5'-phosphate N-hydrolase 1)
- CNOT6L (CCR4-NOT transcription complex subunit 6 like)
- MAPK8 (mitogen-activated protein kinase 8)
- LALBA (lactalbumin alpha)
- RPUSD3 (RNA pseudouridine synthase D3)
- C25H8orf58 (chromosome 25 C8orf58 homolog)
- LRIG2 (leucine rich repeats and immunoglobulin like domains 2)
- BIN3 (bridging integrator 3)
- POLL (DNA polymerase lambda)
- PRTG (protogenin)
- FAXC (failed axon connections homolog, metaxin like GST domain containing)
- NEMP1 (nuclear envelope integral membrane protein 1)
- PHACTR3 (phosphatase and actin regulator 3)
- PSD3 (pleckstrin and Sec7 domain containing 3)
- KLK10 (kallikrein related peptidase 10)
- SEMA4F (ssemaphorin 4F)
- IGF2BP2 (insulin like growth factor 2 mRNA binding protein 2)
- NGLY1 (N-glycanase 1)
- DTX2 (deltex E3 ubiquitin ligase 2)
- RAB3GAP2 (RAB3 GTPase activating non-catalytic protein subunit 2)
- MARCHF9 (membrane associated ring-CH-type finger 9)
- RUMY1 (regulator of UNG2 and MKLN1 interacting yippee protein 1)
- TGFBR3 (transforming growth factor beta receptor 3)
- ALOX12 (arachidonate 12-lipoxygenase, 12S type)
- CEMIP2 (cell migration inducing hyaluronidase 2)
- DDX19A (DEAD-box helicase 19A)
- DUSP22 (dual specificity phosphatase 22)
- CPEB1 (cytoplasmic polyadenylation element binding protein 1)
- TIFA (TRAF interacting protein with forkhead associated domain)
- RIMOC1 (RAB7A interacting MON1-CCZ1 complex subunit 1)
- KLHDC8B (kelch domain containing 8B)
- ZNF322 (zinc finger protein 322)
- KCTD21 (potassium channel tetramerization domain containing 21)
- PALD1 (phosphatase domain containing paladin 1)
- GALE (UDP-galactose-4-epimerase)
- PROX2 (prospero homeobox 2)
- YOD1 (YOD1 deubiquitinase)
- PPP1R15B (protein phosphatase 1 regulatory subunit 15B)
- FNIP1 (folliculin interacting protein 1)
- CRYZL2 (crystallin zeta like 2)
- SOWAHA (sosondowah ankyrin repeat domain family member A)
- FAM135A (family with sequence similarity 135 member A)
- E2F6 (E2F transcription factor 6)
- SPPL2B (signal peptide peptidase like 2B)
- NPHP3 (nephrocystin 3)
- FRAS1 (Fraser extracellular matrix complex subunit 1)
- PRPF38B (pre-mRNA processing factor 38B)
- IGF1R (insulin like growth factor 1 receptor)
- RAB11FIP4 (RAB11 family interacting protein 4)
- IL13 (interleukin 13)
- ZBTB39 (zinc finger and BTB domain containing 39)
- RNF20 (ring finger protein 20)
- SCYL3 (SCY1 like pseudokinase 3)
- RGS6 (regulator of G protein signaling 6)
- GPATCH3 (G-patch domain containing 3)
- KLHL38 (kelch like family member 38)
- SEC16B (SEC16 homolog B, endoplasmic reticulum export factor)
- SMC1A (structural maintenance of chromosomes 1A)
- RGS16 (regulator of G protein signaling 16)
- GNG5 (G protein subunit gamma 5)
- ZNF512B (zinc finger protein 512B)
- TTLL6 (tubulin tyrosine ligase like 6)
- LIN28B (lin-28 homolog B)
- DMD (dystrophin)
- ZNF35 (zinc finger protein 35)

Predicted targets, score 90 to 100 (32):
ACTA1, ARHGEF38, ARID3C, ATP8B4, C1H19orf47, CBX5, CLP1, COIL, DDX19B, DORIP1, ERCC6, FASLG, FBXL12, FNDC3A, FRMD4B, GATM, HIC2, IGF2BP3, LRIG3, MAP4K3, MAPK6, NAP1L1, NHLRC3, PBX3, PGRMC1,
PXT1, SLC4A9, SPRYD4, STARD13, TTLL4, XKR8, ZFYVE26

Transcript models since retired from RefSeq, score 80 or more (149):
- XM_005636618
- XM_005623489
- XM_014119639
- XM_014107415
- XM_014119519
- XM_005616566
- XM_014107178
- XM_014119516
- XM_014120004
- XM_014111347
- XM_003433840
- XM_005638144
- XM_014116031
- XM_005625561
- XM_014108899
- XM_014120692
- XM_014106693
- XM_005638143
- XM_005641037
- XM_014113989
- XM_005640192
- XM_014108282
- XM_014120006
- XM_849877
- XM_014115203
- XM_005618389
- XM_005620658
- XM_005628957
- XM_005615250
- XM_014116033
- XM_005620659
- XM_005615256
- XM_005639911
- XM_014119515
- XM_005629164
- XM_003431985
- XM_005629564
- XM_005628956
- XM_848143
- XM_014117818
- XM_005629163
- XM_014118107
- XM_014116766
- XM_005639970
- XM_005630374
- XM_014122106
- XM_547027
- XM_861041
- XM_005618198
- XM_005616569
- XM_005615254
- XM_005618387
- XM_014112281
- XM_014112455
- XM_014120470
- XM_014111343
- XM_005630513
- XM_005638522
- XM_005640665
- XM_005620988
- XM_005630146
- XM_005630843
- XM_014122355
- XM_005635321
- XM_005640191
- XM_005641552
- XM_014113509
- XM_014122479
- XM_014120352
- XM_003431802
- XM_005639910
- XM_005618196
- XM_014116767
- XM_850079
- XM_005641030
- XM_014114613
- XM_014118125
- XM_847139
- XM_014107367
- XM_005637483
- XM_844638
- XM_543942
- XM_005632267
- XM_005635472
- XM_014119183
- XM_540181
- XM_014106692
- XM_005628960
- XM_014111346
- XM_005615252
- XM_014107177
- XM_014109382
- XM_005618197
- XM_014114179
- XM_005638154
- XM_014115204
- XM_005639420
- XM_005638142
- XM_014115205
- XM_014112459
- XM_005630126
- XM_014112872
- XM_005640664
- XM_014111342
- XM_014119210
- XM_005639968
- XM_005635322
- XM_005641032
- XM_005618199
- XM_014109574
- XM_005616568
- XM_014118106
- XM_546814
- XM_005625590
- XM_005615249
- XM_005630373
- XM_005621282
- XM_005630128
- XM_014111344
- XM_538813
- XM_005641551
- XM_005632268
- XM_014110449
- XM_005637569
- XM_014120003
- XM_014120005
- XM_014118865
- XM_014121604
- XM_014113990
- XM_014109701
- XM_014120471
- XM_014113209
- XM_005630512
- XM_005615761
- XM_005628959
- XM_014110452
- XM_014117435
- XM_005615251
- XM_014114352
- XM_005620295
- XM_005623609
- XM_014119517
- XM_014111349
- XM_005641029
- XM_014108288
- XM_014118169
- XM_005641038
- XM_014117881
- XM_005633239

microRNA: cfa-let-7g
